# ascospore-type prospore-specific spindle pole body remodeling

Organism: Nakaseomyces glabratus CBS 138
Source: Gene Ontology annotations
Aspect: biological process
Evidence codes: IEA electronic annotation

A spindle pole body (SPB) organization process that takes place during the second meiotic division during ascospore formation and results in the structural reorganization of the SPB; includes the recruitment of sporulation-specific proteins to the outer plaque to form the meiotic outer plaque (MOP).

Genes annotated directly (1):
- CAGL0J10450g: acts upstream of or within, IEA

Identifier: GO:0031322
Synonyms: ascospore-type prospore-specific spindle pole body remodelling; forespore specific spindle pole body remodeling; forespore-specific spindle pole body remodeling; prospore-specific spindle pole body remodeling; sporulation-specific spindle pole body remodeling
Parent terms: is a meiotic cell cycle process; part of microtubule cytoskeleton organization; part of ascospore-type prospore assembly
